Gene list: Embryonal carcinoma
Species: Homo sapiens
Database: Enrichr library Jensen DISEASES
Set type: genes associated with a disease
Resource: http://diseases.jensenlab.org/

Genes (10):
TNFRSF8 PHC1 GDF3 POU3F4 HSA-MIR-371A-3P HOXB1 DPPA4 SCMH1 POU3F2 SURF2
